Phenotype: Impaired phytohemagglutinin-induced T lymphocyte transformation
Species: Homo sapiens
Database: Human Phenotype Ontology gene annotations
Description: Def: A reduced rate of T lymphocyte transformation in response to in vitro stimulation to the mitogen phytohemagglutinin (PHA). Following PHA stimulation, T cells normally undergo morphological and biochemical alterations that reflect the transformation into lymphoblasts. There are several methods for quantifying this effect including measuring the uptake of the radioactive marker 3H-TdR, methyl thiazolyl tetrazolium colorimetric analysis (MTT assay), and morphological examination under the microscope or using a hematology analyzer. Various types of stimulation index compare the amount of proliferation between treated and control cells. An impaired test refers to a result in which the amount of stimulation is subnormal.
Identifier: HP:0025834
Synonyms: Decreased PHA-induced T-cell proliferation; Decreased proliferation in response to PHA; Impaired lymphocyte transformation with phytohemagglutinin; Impaired T lymphocyte transformation with phytohemagglutinin
Parent terms: is a Decreased mitogen-induced T-cell proliferation

Genes with this phenotype in their diseases (22):
- DCLRE1C (DNA cross-link repair 1C): Omenn syndrome (OMIM:603554, 3/3)
- KLHDC8B (kelch domain containing 8B): classic Hodgkin lymphoma (OMIM:236000)
- MCM10 (minichromosome maintenance 10 replication initiation factor): immunodeficiency 80 with or without congenital cardiomyopathy (OMIM:619313, 1/1)
- BCL11B (BCL11 transcription factor B): immunodeficiency 49 (OMIM:617237, 1/1)
- RFXAP (regulatory factor X associated protein): MHC class II deficiency 4 (OMIM:620817, 1/1)
- COPG1 (coat protein complex I subunit gamma 1): immunodeficiency 128 (OMIM:620983, 4/4)
- RAG1 (recombination activating 1): Omenn syndrome (OMIM:603554, 3/3); Alpha/Beta T-Cell Lymphopenia with Gamma/Delta T-Cell Expansion, Severe Cytomegalovirus Infection, and Autoimmunity (OMIM:609889, 1/2)
- AK2 (adenylate kinase 2): reticular dysgenesis (OMIM:267500, 1/1)
- PTPRC (protein tyrosine phosphatase receptor type C): immunodeficiency 105 (OMIM:619924, 1/1)
- STAT1 (signal transducer and activator of transcription 1): autoimmune enteropathy and endocrinopathy - susceptibility to chronic infections syndrome (OMIM:614162, 3/4)
- RMRP (RNA component of mitochondrial RNA processing endoribonuclease): cartilage-hair hypoplasia (OMIM:250250)
- TTC7A (tetratricopeptide repeat domain 7A): gastrointestinal defects and immunodeficiency syndrome 1 (OMIM:243150, 4/8)
- WAS (WASP actin nucleation promoting factor): Wiskott-Aldrich syndrome (OMIM:301000, 32/94)
- ZAP70 (zeta chain of T cell receptor associated protein kinase 70): combined immunodeficiency due to ZAP70 deficiency (OMIM:269840, 2/2); autoimmune disease, multisystem, infantile-onset, 2 (OMIM:617006, 2/2)
- JAK3 (Janus kinase 3): T-B+ severe combined immunodeficiency due to JAK3 deficiency (OMIM:600802, 4/4); T-B+NK- severe combined immunodeficiency due to JAK3 deficiency (ORPHA:35078, very frequent)
- ITPR3 (inositol 1,4,5-trisphosphate receptor type 3): immunodeficiency 133 (OMIM:621254, 4/5)
- MYD88 (MYD88 innate immune signal transduction adaptor): lymphoplasmacytic lymphoma (OMIM:153600)
- RAG2 (recombination activating 2): Omenn syndrome (OMIM:603554, 3/3)
- MGAT2 (alpha-1,6-mannosyl-glycoprotein 2-beta-N-acetylglucosaminyltransferase): MGAT2-CDG (ORPHA:79329, occasional)
- IL2RG (interleukin 2 receptor subunit gamma): T-B+ severe combined immunodeficiency due to gamma chain deficiency (OMIM:300400)
- NHEJ1 (non-homologous end joining factor 1): Cernunnos-XLF deficiency (OMIM:611291, 3/5)
- RELB (RELB proto-oncogene, NF-kB subunit): immunodeficiency 53 (OMIM:617585, 3/3)

Genes in whose patients this phenotype was looked for and not seen (1):
- PTCRA (pre T cell antigen receptor alpha): immunodeficiency 126, susceptibility to (OMIM:620931, 0/1)
